FAM127C
Homo sapiens, miEAA, NPInter mature

microRNAs (10):
- hsa-miR-3150a-3p
- hsa-miR-330-3p
- hsa-miR-326
- hsa-miR-3184-5p
- hsa-miR-593-3p
- hsa-miR-1226-3p
- hsa-miR-486-3p
- hsa-miR-4314
- hsa-miR-423-3p
- hsa-miR-1231
